# PMC8339352-Table 1.xlsx-Virus infected-Up-regulated 4

Organism: Homo sapiens
Source: Enrichr library Rummagene signatures
Set type: gene sets mined from supplementary tables of open-access papers
Resource: https://rummagene.com/

Labelled up (25):
- AGPS (alkylglycerone phosphate synthase)
- BAK1 (BCL2 antagonist/killer 1)
- CHIC2 (cysteine rich hydrophobic domain 2)
- CLIP4 (CAP-Gly domain containing linker protein family member 4)
- DCN (decorin)
- DDHD1 (DDHD domain containing 1)
- EGFR (epidermal growth factor receptor)
- GPRC5A (G protein-coupled receptor class C group 5 member A)
- GTPBP2 (GTP binding protein 2)
- HSPA9 (heat shock protein family A (Hsp70) member 9)
- HSPD1 (heat shock protein family D (Hsp60) member 1)
- INF2 (inverted formin 2)
- LONP1 (lon peptidase 1, mitochondrial)
- MTFP1 (mitochondrial fission process 1)
- MX1 (MX dynamin like GTPase 1)
- MX2 (MX dynamin like GTPase 2)
- RAB30 (RAB30, member RAS oncogene family)
- RUNX1 (RUNX family transcription factor 1)
- SEC23IP (SEC23 interacting protein)
- STOML2 (stomatin like 2)
- STX1A (syntaxin 1A)
- TNPO3 (transportin 3)
- TOMM40 (translocase of outer mitochondrial membrane 40)
- VDAC1 (voltage dependent anion channel 1)
- ZDHHC13 (zDHHC palmitoyltransferase 13)

Study: PMC8339352
